# GO0017112 rab guanyl nucleotide exchange factor activity

Organism: Homo sapiens
Source: miEAA, miRWalk GO mature

microRNAs (12):
hsa-miR-1229-3p hsa-miR-124-3p hsa-miR-141-3p hsa-miR-200a-3p hsa-miR-200b-3p hsa-miR-200c-3p hsa-miR-210-3p hsa-miR-26b-5p hsa-miR-34a-5p hsa-miR-429 hsa-miR-92a-3p hsa-miR-93-3p
